GO term: maturation of 5.8S rRNA from tricistronic rRNA transcript (SSU-rRNA, 5.8S rRNA, LSU-rRNA)
Species: Bos taurus
Database: Gene Ontology annotations
Description: Any process involved in the maturation of an rRNA molecule originally produced as part of a tricistronic rRNA transcript that contained the Small SubUnit (SSU) rRNA, the 5.8S rRNA, and the Large SubUnit (LSU) rRNA, in that order, from 5' to 3' along the primary transcript.
Identifier: GO:0000466
Parent terms: is a maturation of 5.8S rRNA
Child terms with annotated genes: endonucleolytic cleavage in ITS1 to separate SSU-rRNA from 5.8S rRNA and LSU-rRNA from tricistronic rRNA transcript (SSU-rRNA, 5.8S rRNA, LSU-rRNA) (10); cleavage in ITS2 between 5.8S rRNA and LSU-rRNA of tricistronic rRNA transcript (SSU-rRNA, 5.8S rRNA, LSU-rRNA) (4); exonucleolytic trimming to generate mature 3'-end of 5.8S rRNA from tricistronic rRNA transcript (SSU-rRNA, 5.8S rRNA, LSU-rRNA) (7)
Aspect: biological process
Evidence codes: IBA biological aspect of ancestor; IEA electronic annotation; ISS sequence or structural similarity

Genes annotated directly (3):
- BOP1 (BOP1 ribosomal biogenesis factor): involved in, IEA
- PES1 (pescadillo ribosomal biogenesis factor 1): involved in, IEA
- WDR12 (WD repeat domain 12): involved in, IEA; ISS; IBA

Genes annotated directly: involved in, IBA (5):
NSA2, RPF1, RRP15, FTSJ3, URB1

Further genes annotated to more specific terms (20):
A0A3Q1LZ14, ABT1, E1BFX3, ERI2, ERI3, EXOSC10, EXOSC2, EXOSC3, EXOSC8, EXOSC9, F1MUM6, FCF1, KRI1, NOL9, POP1, RCL1, RPL37, RPP40, RPS21, RRS1
